# Depression

Organism: Homo sapiens
Source: Enrichr library PhenGenI Association 2021
Set type: genes mapped to variants associated with a trait
Resource: https://www.ncbi.nlm.nih.gov/gap/phegeni

Genes (83):
ADGRV1, BIN1, BOC, CACNB4, CASC2, CCDC190, CST7, CUX2P1, DAOA-AS1, DIP2C, EPAS1, EXOC1, EXT1, FAM204A, FAM241B, FBXO15, FLJ45079, FNTAP1, GALNT18, HCG26, HMGB1P29, HMGB3P23, HTR1A, HTR1B, IMPG1,
ISCA1P1, KC6, KCNK12, KRT18P16, LINC00707, LINC00882, LINC01243, LINC01248, LINC01492, LOC101927560, LOC101927587, LOC101929660, LRRTM1, MAP3K1, MCPH1, MIR548AV, MPP7, MRPL50P1, MTND2P14, MTND4P25, NALF1, NMU, NPVF, OR10J4, OR10J5,
ORC1, PABPC1P10, PICALM, PLA2G12AP1, PLCH1-AS1, PLEKHA6, PPIAP24, PRKAG2, RGS4, RMP64, RNA5SP154, RPL17P45, RPL18AP6, RPL21P36, RPL23AP54, RPL26P19, RPL5P26, RPL7P45, SFMBT2, SFTA1P, STK11, STPG2, SYNDIG1, TNRC6C, TOMM40,
UBA52P1, UBL5P1, VSNL1, WDR1, ZBTB20, ZFYVE9, ZNF320, ZRANB3
